PMC9000960-elife-75668-fig11-data2.xlsx-TE Down-External Gene Name
Homo sapiens, Enrichr library Rummagene signatures

Study: PMC9000960
Set type: gene sets mined from supplementary tables of open-access papers
Resource: https://rummagene.com/

Labelled down (45):
PTBP2 WFS1 JUN DUSP1 NFKBIZ ID3 CCNL1 TIPARP NEDD9 PLEC FLNC ZNF124 ELF3 COL7A1 WDR91 LDLR KLF10 COL4A2 AKAP17BP ZNF670 ELAC2 COL4A1 DBN1 RRP12 PLEKHG3
GADD45B COL5A1 TBCK CCN1 CLK1 TBX2 CLK4 HES1 CAD BHLHE40 ID1 ZNF136 FLNB AKAP17A ITGB2 FLRT3 GDF15 FXR2 ATF7IP2 ARRDC3
